Organism: Caenorhabditis elegans
Source: Gene Ontology annotations
Aspect: biological process
Evidence codes: IBA biological aspect of ancestor; IEA electronic annotation

Genes annotated directly (5):
- daf-11 (Receptor-type guanylate cyclase daf-11;guanylate cyclase): involved in, IEA
- gcy-29 (Receptor-type guanylate cyclase gcy-29): involved in, IEA
- gcy-8 (Receptor-type guanylate cyclase gcy-8): involved in, IEA
- Y51H7BR.7 (Protein stum homolog): involved in, IBA
- Y97E10AL.1 (Protein stum homolog): involved in, IBA

Further genes annotated to more specific terms (72):
acy-1, age-1, akt-1, bbs-8, camt-1, ced-10, che-1, che-12, cmd-1, dac-1, daf-12, daf-18, dgk-3, dyf-11, dyf-2, dyf-3, egl-8, gcy-1, gcy-14, gcy-17, gcy-18, gcy-19, gcy-20, gcy-22, gcy-23,
gcy-28, gcy-3, gcy-35, gcy-4, gcy-5, gcy-6, gcy-7, grk-2, hsp-90, ift-74, ift-81, ifta-1, lite-1, mab-20, maco-1, mig-2, mks-5, ncs-1, npr-1, nsy-1, odr-1, odr-10, odr-7, ola-1, osm-12,
osm-6, pde-1, pde-2, pde-3, pde-5, pkc-1, rab-3, rac-2, rgef-1, smp-1, smp-2, tax-2, tax-4, tax-6, ttx-3, ttx-7, unc-33, unc-40, unc-44, unc-5, Y71H2AM.12, zyg-8

GO term: taxis
The directed movement of a motile cell or organism in response to an external stimulus.
Identifier: GO:0042330
Synonyms: directed movement in response to stimulus
Parent terms: is a locomotion; part of response to external stimulus
Child terms with annotated genes: chemotaxis (64); energy taxis (4); thermotaxis (14)
